# GOBP_ESTROGEN_BIOSYNTHETIC_PROCESS

Organism: Mus musculus
Source: MSigDB 2026.2.Mm, GO biological process

estrogen biosynthetic process

Members (13):
Bmpr1b, Gm2044, Hsd17b7, Hsd17b6, Akr1c6, Hsd17b8, Rdh8, Star, Dhrs11, Hsd17b12, Hsd17b1, Cyp19a1, Hsd17b2

Exact source: GO:0006703
